microRNA set: negative regulation of fibroblast proliferation
Species: Homo sapiens
Database: miEAA, miRPathDB GO Biological process mature

microRNAs (13):
- hsa-miR-125a-5p
- hsa-miR-127-3p
- hsa-miR-135a-5p
- hsa-miR-148a-3p
- hsa-miR-155-5p
- hsa-miR-25-3p
- hsa-miR-27a-3p
- hsa-miR-34a-5p
- hsa-miR-4667-5p
- hsa-miR-4700-5p
- hsa-miR-8089
- hsa-miR-92a-3p
- hsa-miR-92b-3p
